# mitochondrial crista junction

Organism: Rattus norvegicus
Source: Gene Ontology annotations
Aspect: cellular component
Evidence codes: IBA biological aspect of ancestor; IEA electronic annotation; ISO sequence orthology

A tubular structure of relatively uniform size that connects a mitochondrial crista to the mitochondrial inner boundary membrane.

Genes annotated directly (2):
- Micos13 (mitochondrial contact site and cristae organizing system subunit 13): is active in, IBA | located in, IEA; ISO
- Micu1 (mitochondrial calcium uptake 1): located in, ISO

Identifier: GO:0044284
Synonyms: crista junction; cristae junction
Parent terms: is a organelle membrane contact site; part of mitochondrial inner membrane
